tofacitinib
Homo sapiens, DrugCentral

Targets (32):
- PKN2 (protein kinase N2): pKd 5.92; kinase
- RET (ret proto-oncogene): pKd 5.48; kinase
- GRK7 (G protein-coupled receptor kinase 7): pKd 5.37; kinase
- JAK2 (Janus kinase 2): inhibitor; pKd 9.24; kinase
- LRRK2 (leucine rich repeat kinase 2): pKd 6.26; kinase
- DCLK3 (doublecortin like kinase 3): pKd 8.35; kinase
- RPS6KA6 (ribosomal protein S6 kinase A6): pKd 6.27; kinase
- CAMK2D (calcium/calmodulin dependent protein kinase II delta): pKd 5.57; kinase
- LCK (LCK proto-oncogene, Src family tyrosine kinase): pKd 6.34; kinase
- PRKCD (protein kinase C delta): pKd 5.7; kinase
- ULK3 (unc-51 like kinase 3): pKd 5.19; kinase
- TNK1 (tyrosine kinase non receptor 1): pKd 6.92; kinase
- FYN (FYN proto-oncogene, Src family tyrosine kinase): pKd 5.96; kinase
- DMPK (DM1 protein kinase): pKd 5.92; kinase
- BMP2K (BMP2 inducible kinase): pKd 5.15; kinase
- ROCK1 (Rho associated coiled-coil containing protein kinase 1): pKd 6.33; kinase
- CAMK2A (calcium/calmodulin dependent protein kinase II alpha): pKd 5.46; kinase
- TYK2 (tyrosine kinase 2): inhibitor; pKi 8.36; kinase
- DCLK1 (doublecortin like kinase 1): pKd 5.17; kinase
- RPS6KA1 (ribosomal protein S6 kinase A1): pKd 5.85; kinase
- NUAK2 (NUAK family kinase 2): pKd 6.62; kinase
- JAK3 (Janus kinase 3): inhibitor; pIC50 8.481; kinase
- MKNK2 (MAPK interacting serine/threonine kinase 2): pKd 5.8; kinase
- ABL1 (ABL proto-oncogene 1, non-receptor tyrosine kinase): pKd 5.66; kinase
- JAK1 (Janus kinase 1): inhibitor; pKi 9.17; kinase
- MAP4K2 (mitogen-activated protein kinase kinase kinase kinase 2): pKd 5.32; kinase
- ROCK2 (Rho associated coiled-coil containing protein kinase 2): pKd 6.38; kinase
- RPS6KA2 (ribosomal protein S6 kinase A2): pKd 6.22; kinase
- PKN1 (protein kinase N1): pKd 6.77; kinase
- CAMK1 (calcium/calmodulin dependent protein kinase I): pKd 5.92; kinase
- STK3 (serine/threonine kinase 3): pKd 5.37; kinase
- CAMK1D (calcium/calmodulin dependent protein kinase ID): pKd 5.8; kinase
